Organism: Homo sapiens
Source: Enrichr library Enrichr Users Contributed Lists 2020
Set type: gene lists contributed by users
Resource: https://maayanlab.cloud/Enrichr

Genes (103):
- PCSK1 (proprotein convertase subtilisin/kexin type 1)
- EPHA5 (EPH receptor A5)
- ADORA1 (adenosine A1 receptor)
- KLHL9 (kelch like family member 9)
- CORT (cortistatin)
- STK3 (serine/threonine kinase 3)
- MCTP2 (multiple C2 and transmembrane domain containing 2)
- GHRL (ghrelin and obestatin prepropeptide)
- AMELY (amelogenin Y-linked)
- CYP19A1 (cytochrome P450 family 19 subfamily A member 1)
- EVI5 (ecotropic viral integration site 5)
- SIRT5 (sirtuin 5)
- TRIM9 (tripartite motif containing 9)
- BLNK (B cell linker)
- ATE1 (arginyltransferase 1)
- SMURF1 (SMAD specific E3 ubiquitin protein ligase 1)
- ETNK1 (ethanolamine kinase 1)
- TNRC6A (trinucleotide repeat containing adaptor 6A)
- CDK3 (cyclin dependent kinase 3)
- DRD5 (dopamine receptor D5)
- MBTPS2 (membrane bound transcription factor peptidase, site 2)
- ACVR1B (activin A receptor type 1B)
- RGS16 (regulator of G protein signaling 16)
- LILRA5 (leukocyte immunoglobulin like receptor A5)
- FBXO44 (F-box protein 44)
- GMDS (GDP-mannose 4,6-dehydratase)
- AQP12A (aquaporin 12A)
- PGS1 (phosphatidylglycerophosphate synthase 1)
- LRRC7 (leucine rich repeat containing 7)
- TNKS2 (tankyrase 2)
- CNTN1 (contactin 1)
- TFE3 (transcription factor binding to IGHM enhancer 3)
- HTR4 (5-hydroxytryptamine receptor 4)
- FBXO32 (F-box protein 32)
- PLCE1 (phospholipase C epsilon 1)
- SOCS3 (suppressor of cytokine signaling 3)
- SPRED1 (sprouty related EVH1 domain containing 1)
- SALL1 (spalt like transcription factor 1)
- NRAP (nebulin related anchoring protein)
- ELAVL4 (ELAV like RNA binding protein 4)
- TPMT (thiopurine S-methyltransferase)
- TLR6 (toll like receptor 6)
- SOD2 (superoxide dismutase 2)
- WDR64 (WD repeat domain 64)
- RUNX1 (RUNX family transcription factor 1)
- VPS13A (vacuolar protein sorting 13 homolog A)
- AMELX (amelogenin X-linked)
- UBE2W (ubiquitin conjugating enzyme E2 W)
- APCDD1 (APC down-regulated 1)
- RPL21 (ribosomal protein L21)
- RUFY2 (RUN and FYVE domain containing 2)
- CHN2 (chimerin 2)
- TTBK1 (tau tubulin kinase 1)
- HTR2B (5-hydroxytryptamine receptor 2B)
- EIF4A2 (eukaryotic translation initiation factor 4A2)
- KLK7 (kallikrein related peptidase 7)
- NEGR1 (neuronal growth regulator 1)
- FABP3 (fatty acid binding protein 3)
- RGS22 (regulator of G protein signaling 22)
- AVIL (advillin)
- CHD6 (chromodomain helicase DNA binding protein 6)
- CYP3A5 (cytochrome P450 family 3 subfamily A member 5)
- BACH2 (BACH transcriptional regulator 2)
- CEACAM21 (CEA cell adhesion molecule 21)
- NCAM1 (neural cell adhesion molecule 1)
- GPC6 (glypican 6)
- SFTPD (surfactant protein D)
- GRM6 (glutamate metabotropic receptor 6)
- DTX3 (deltex E3 ubiquitin ligase 3)
- PTPRB (protein tyrosine phosphatase receptor type B)
- MYO7B (myosin VIIB)
- HIF3A (hypoxia inducible factor 3 subunit alpha)
- ETFB (electron transfer flavoprotein subunit beta)
- AGTR1 (angiotensin II receptor type 1)
- KCNJ14 (potassium inwardly rectifying channel subfamily J member 14)
- SEMA3A (semaphorin 3A)
- ZCCHC14 (zinc finger CCHC-type containing 14)
- KCNJ1 (potassium inwardly rectifying channel subfamily J member 1)
- DCN (decorin)
- SUFU (SUFU negative regulator of hedgehog signaling)
- GPC5 (glypican 5)
- TNP1 (transition protein 1)
- EFHC2 (EF-hand domain containing 2)
- TPCN1 (two pore segment channel 1)
- DDX42 (DEAD-box helicase 42)
- CERKL (CERK like autophagy regulator)
- CDH8 (cadherin 8)
- CYP3A43 (cytochrome P450 family 3 subfamily A member 43)
- HIC2 (HIC ZBTB transcriptional repressor 2)
- MTMR6 (myotubularin related protein 6)
- DHX32 (DEAH-box helicase 32 (putative))
- AQP12B (aquaporin 12B)
- SLC30A8 (solute carrier family 30 member 8)
- CNTN4 (contactin 4)
- GPR21 (G protein-coupled receptor 21)
- RERE (arginine-glutamic acid dipeptide repeats)
- FKBP3 (FKBP prolyl isomerase 3)
- FOXR2 (forkhead box R2)
- ALPK2 (alpha kinase 2)
- MAPK1 (mitogen-activated protein kinase 1)
- ST6GAL2 (ST6 beta-galactoside alpha-2,6-sialyltransferase 2)
- FBXL13 (F-box and leucine rich repeat protein 13)
- SLC39A14 (solute carrier family 39 member 14)

Gene set: THP1 macrophages were treated with hepcidin for 4 h, dataset: 76ece8333587d195890fd6c0696af91b
